GO term: phenylethanolamine N-methyltransferase activity
Species: Homo sapiens
Database: Gene Ontology annotations
Description: Catalysis of the reaction: S-adenosyl-L-methionine + phenylethanolamine = S-adenosyl-L-homocysteine + N-methylphenylethanolamine.
Identifier: GO:0004603
Parent terms: is a N-methyltransferase activity; is a S-adenosylmethionine-dependent methyltransferase activity
Aspect: molecular function
Evidence codes: EXP inferred from experiment; IBA biological aspect of ancestor; IDA direct assay; IEA electronic annotation; IMP mutant phenotype; TAS traceable author statement

Genes annotated directly (1):
- PNMT (phenylethanolamine N-methyltransferase): enables, IMP PMID:16277617; EXP PMID:16363801; IMP PMID:20496117; TAS PMID:2835776; 4 more
